Organism: Mus musculus
Source: MSigDB 2026.2.Mm, GO biological process

Members (1979):
1700009N14Rik, 1700017N19Rik, 5730455P16Rik, a, Aaas, Aak1, Abca1, Abca12, Abca13, Abca2, Abcb10, Abcc8, Abcd1, Abcd2, Abcd3, Abcd4, Abcg1, Abr, Abra, Acap2, Acbd3, Acd, Actb, Actg1, Actn2,
Actn4, Actr10, Actr1a, Actr1b, Actr2, Adar, Adcy5, Adcy8, Adipoq, Adora2a, Adora2b, Adora3, Adra2a, Agap2, Agap3, Agbl4, Agk, Agt, Agtpbp1, Agtr2, Ahctf1, Ahcyl1, Aifm1, Akap1, Akap13,
Akap5, Akap8l, Akirin2, Akt1, Aktip, Aldh7a1, Aldoa, Alkbh5, Alms1, Als2, Als2cl, Alyref, Alyref2, Alyreffm1, Alyreffm10, Alyreffm3, Amph, Angpt1, Ank1, Ank3, Ankfn1, Ankfy1, Ankle1, Ankrd27, Ankrd50,
Ankrd54, Anp32a, Anp32b, Anxa2, Anxa3, Anxa8, Ap1ar, Ap1b1, Ap1g1, Ap1g2, Ap1m1, Ap1m2, Ap1s1, Ap1s2, Ap1s3, Ap2a1, Ap2a2, Ap2b1, Ap2m1, Ap2s1, Ap3b1, Ap3b2, Ap3d1, Ap3m1, Ap3m2,
Ap3s1, Ap3s2, Ap4b1, Ap4e1, Ap4m1, Ap4s1, Ap5b1, Ap5m1, Ap5s1, Ap5z1, Apba1, Apod, App, Appbp2, Appl1, Appl2, Arc, Arcn1, Arf1, Arf2, Arf3, Arf4, Arf5, Arf6, Arfgap3,
Arfip1, Arfip2, Arfrp1, Arhgap1, Arhgap21, Arhgap44, Arhgap8, Arhgdia, Arhgef2, Arl1, Arl11, Arl14, Arl3, Arl4a, Arl4c, Arl4d, Arl5a, Arl5b, Arl5c, Arl6, Arl8a, Arl8b, Armc10, Armcx1, Armcx2,
Armcx3, Armcx6, Armh3, Arpc3, Arrb1, Arv1, Asic1, Asph, Aspscr1, Atad1, Ate1, Atf2, Atg14, Atg16l1, Atg5, Atg7, Atp13a2, Atp2a1, Atp2a2, Atp2a3, Atp6ap1, Atp6ap2, Atp6v0a1, Atp6v0a4, Atp6v0c,
Atp6v0d1, Atp6v0d2, Atp6v0e2, Atp6v1a, Atp6v1b1, Atp6v1b2, Atp6v1c1, Atp6v1d, Atp6v1e1, Atp6v1f, Atp6v1g1, Atp6v1g2, Atp6v1g3, Atp6v1h, Atp8a1, Atp9a, Atxn1, AU015836, Axin1, B3gat3, Bad, Bag3, Baiap3, Bard1, Bax,
Bbs1, Bbs12, Bcap29, Bcap31, Bccip, Bcl2l1, Bcl3, Bcr, Bcs1l, Becn1, Becn2, Best1, Bet1, Bet1l, Bglap, Bglap2, Bicd1, Bicd2, Bicdl1, Bicdl2, Bid, Bin1, Birc5, Bloc1s1, Bloc1s2,
Bloc1s3, Bloc1s4, Bloc1s5, Bloc1s6, Bltp1, Bltp3b, Bmal1, Bmp4, Bnip3, Borcs5, Borcs6, Borcs7, Borcs8, Braf, Brca1, Brsk1, Brsk2, Bsn, Btbd8, Btbd9, Btk, Bud23, C1qtnf12, C2cd2l, C2cd5,
C9orf72, Cabp1, Cacna1a, Cacna1b, Cacna1c, Cacna1d, Cacna1e, Cacna2d1, Cacnb4, Cacng4, Cadps, Cadps2, Calm1, Calm2, Calm3, Calr, Caly, Camk1, Camk2a, Camk2n1, Camk4, Camp, Camsap3, Canx, Capn2,
Cartpt, Casc3, Cask, Casp3, Cbl, Cblb, Ccdc186, Ccdc22, Ccdc66, Ccdc88a, Ccdc88b, Ccdc88c, Ccdc91, Ccdc93, Cchcr1, Ccl3, Ccr2, Ccs, Ccz1, Cd160, Cd177, Cd24a, Cd300a, Cd36, Cd63,
Cd74, Cd81, Cd84, Cdan1, Cdc42, Cdc42bpa, Cdh1, Cdh2, Cdh3, Cdk1, Cdk16, Cdk5, Cdk5r1, Cdk5rap2, Cdkn1a, Cdkn1b, Cdkn2a, Cdx2, Ceacam1, Cenpa, Cenpe, Cep120, Cep131, Cep290, Cep83,
Cert1, Cfl1, Cga, Chchd4, Chga, Chm, Chml, Chmp1a, Chmp1b, Chmp1b2, Chmp2a, Chmp2b, Chmp3, Chmp4b, Chmp4c, Chmp5, Chmp6, Chmp7, Chp1, Chp2, Chrm1, Chrna3, Chtop, Cideb, Cilk1,
Cited1, Clasp1, Clasp2, Clcn3, Clec16a, Clip1, Clip3, Clmn, Cln3, Cln5, Cln8, Clnk, Clta, Cltb, Cltc, Clu, Cluap1, Cmtm6, Cnih2, Cnih4, Cog3, Cog7, Col6a1, Commd1, Copa,
Copb1, Copb2, Copg1, Copg2, Cops5, Copz1, Copz2, Coro1a, Coro1c, Coro7, Cox18, Cpe, Cplx1, Cplx2, Cplx3, Cplx4, Cpsf6, Cpt1b, Cpt2, Cracr2a, Creb3l2, Creld2, Crh, Crhr1, Crhr2,
Cry2, Cryaa, Cryab, Crym, Cse1l, Cspg5, Csprs, Ctbp1, Ctdspl2, Ctnnb1, Ctsd, Cttn, Cul3, Cwh43, Cxadr, Cyfip1, D6Wsu163e, Dab2, Daw1, Dbn1, Dctn1, Dctn2, Ddc, Ddx19a, Ddx25,
Ddx39a, Ddx39b, Ddx5, Ddx56, Dennd10, Dennd1a, Dennd1b, Dennd1c, Dennd2a, Dennd3, Dennd5a, Desi1, Dgki, Dgkq, Dhx9, Diaph1, Diaph3, Dlg1, Dlg2, Dmap1, Dmxl1, Dmxl2, Dnajc13, Dnajc15, Dnajc19,
Dnajc27, Dnajc5, Dnajc6, Dnlz, Dnm1, Dnm1l, Dnm2, Dnm3, Doc2a, Doc2b, Doc2g, Dock7, Dop1a, Dop1b, Dpy30, Dpysl2, Drd1, Drd2, Drd3, Drd4, Dst, Dtnbp1, Dtx3l, Dvl1, Dync1h1,
Dync1i1, Dync1i2, Dync1li1, Dync2h1, Dync2i1, Dync2i2, Dync2li1, Dynll1, Dynlt1b, Dynlt2b, Dyrk1a, E2f3, Ect2, Edn3, Efcab7, Efna5, Efnb2, Efr3a, Egr2, Ehbp1, Ehbp1l1, Ehd1, Ehd2, Ehd3, Ehd4,
Ei24, Eif4a3, Eif4a3l1, Eif4a3l2, Eif4e, Eif4enif1, Eif6, Eipr1, Elavl1, Emd, Emp2, Enkd1, Entr1, Eny2, Ep300, Epg5, Epha5, Epm2a, Eps15, Eps15l1, Erc1, Erc2, Ergic1, Ergic2, Ergic3,
Erp29, Evi5, Exoc6, Exoc6b, Exph5, Ezr, F2rl1, F8a, Fabp3, Fam170a, Fam53a, Fam53b, Fam53c, Fam76b, Fam91a1, Fbxl20, Fbxo22, Fbxo45, Fcer1a, Fcer1g, Fcgr2b, Fcgr4, Fcho1, Fcho2, Fchsd1,
Fermt1, Fes, Fev, Fez1, Fgf10, Fgf14, Fgf9, Fgfr2, Fgr, Fhip1b, Fhod1, Fkbp1b, Flna, Flot2, Flvcr1, Fmn2, Fmr1, Fnbp1l, Foxa2, Foxf1, Frat1, Frat2, Fshb, Fshr, Fto,
Fuz, Fyco1, Fyttd1, Gab2, Gabarapl1, Gak, Gas1, Gas6, Gata1, Gata2, Gbf1, Gbp4, Gcc2, Gcg, Gckr, Gdi1, Gdnf, Gfap, Gfer, Gga1, Gga2, Gga3, Ggcx, Ghrl, Git1,
Git2, Gja1, Gle1, Gli3, Glp1r, Gltp, Gm45799, Gm49336, Gm4984, Gnai1, Gnao1, Gnaq, Gnas, Gnptab, Golga2, Golt1a, Golt1b, Gosr1, Gper1, Gpihbp1, Gpld1, Gpm6b, Gpn1, Gpn3, Gpr143,
Gpr151, Gpr158, Gpr15lg, Gpr27, Gpr39, Gpr68, Gprasp1, Gprc6a, Gpsm1, Gpsm2, Gramd1a, Gramd1b, Gramd1c, Grik2, Grik5, Grip1, Grip2, Gripap1, Grk2, Grk3, Grm8, Grn, Grp, Grpel1, Grpel2,
Gsg1l, Gsk3b, Hap1, Hcfc1, Hcls1, Hcrt, Hdac3, Hdac6, Heatr3, Heatr5a, Heatr5b, Hgs, Hgsnat, Hhex, Hif1a, Hikeshi, Hip1, Hm629797, Hmgcr, Hmgn3, Hmox1, Hnf4a, Hnrnpa1, Hnrnpa2b1, Hnrnpu,
Hook1, Hook2, Hook3, Hpca, Hps1, Hrc, Hsbp1, Hsp90aa1, Hsp90ab1, Hspa12a, Hspa1a, Hspa4, Hspa5, Hspa8, Hspa9, Hspb1, Hspd1, Htr1b, Htr1d, Htr2c, Htr6, Htt, Hyal2, Hyou1, Ica1,
Ice1, Ier3, Ier3ip1, Ifi27, Ifng, Ift122, Ift140, Ift172, Ift20, Ift22, Ift25, Ift27, Ift43, Ift46, Ift52, Ift56, Ift57, Ift70a1, Ift70a2, Ift70b, Ift74, Ift80, Ift81, Ift88, Igf2r,
Ighe, Ighm, Igtp, Ikbkg, Il13, Il13ra2, Il33, Il4, Il4ra, Il6, Ing1, Inpp4b, Inpp5f, Inppl1, Insig1, Insig2, Intu, Ipo11, Ipo13, Ipo4, Ipo5, Ipo7, Ipo8, Ipo9, Iqsec1,
Iqsec2, Iqsec3, Irgm1, Irgm2, Irgq, Iscu, Itga4, Itgam, Itgb1, Itgb2, Itgb2l, Itgb3, Itsn1, Itsn2, Iws1, Jagn1, Jak2, Jup, Kat5, Kcmf1, Kcnc3, Kcnc4, Kcnh1, Kcnip3, Kcnj10,
Kcnj8, Kcnk16, Kcnq2, Kcnq3, Kctd9, Khdrbs1, Kif12, Kif13a, Kif13b, Kif14, Kif15, Kif16b, Kif17, Kif18a, Kif18b, Kif19a, Kif19b, Kif1a, Kif1b, Kif1c, Kif20a, Kif20b, Kif21a, Kif21b, Kif22,
Kif23, Kif27, Kif28, Kif2a, Kif2b, Kif2c, Kif3a, Kif3b, Kif3c, Kif5a, Kif5b, Kif5c, Kif6, Kif7, Kif9, Kifap3, Kifbp, Kifc1, Kifc2, Kifc5b, Kit, Klc1, Klc2, Klc3, Klc4,
Klf7, Klhl12, Klhl20, Kmo, Kpna1, Kpna2, Kpna3, Kpna4, Kpna6, Kpna7, Kpnb1, Kxd1, Lamp1, Lamp2, Lamtor1, Laptm4b, Laptm5, Large1, Lca5, Lca5l, Lcn2, Lcp1, Ldlr, Ldlrap1, Lep,
Lepr, Leprot, Leprotl1, Lgals9, Lhcgr, Limk2, Lin7a, Lin7b, Lin7c, Lipa, Llgl1, Llgl2, Lman1, Lman1l, Lman2, Lman2l, Lmf1, Lmna, Lmnb1, Lmnb2, Lmtk2, Lonp2, Lpar1, Lrba, Lrp1,
Lrp2, Lrp5, Lrp6, Lrrc7, Lrrk2, Lsg1, Ltv1, Lyn, Lypd10, Lypd11, Lypla1, Lyset, Lyst, Lzts2, M6pr, Mad2l1, Madd, Magel2, Magi2, Magoh, Magohb, Maip1, Mak, Malt1, Mamdc4,
Map1a, Map1b, Map2, Map2k1, Map2k2, Map4, Map4k4, Map6, Map6d1, Mapk1, Mapk14, Mapk15, Mapk3, Mapk8, Mapk8ip3, Mapre1, Mapt, Marcks, Mavs, Mbtps1, Mbtps2, Mcm3ap, Mcoln1, Mcph1, Mctp1,
Mctp2, Mdfic, Mdm2, Mecp2, Med1, Mef2c, Mettl14, Mettl3, Mff, Mfsd1, Mfsd8, Mgarp, Mgrn1, Mia2, Mia3, Mib2, Micall1, Micall2, Micu3, Milr1, Mir130a, Mir200a, Mir410, Misp, Mlc1,
Mllt6, Mlph, Mlx, Mlxip, Mlxipl, Mmp12, Moap1, Mon1a, Mon1b, Mon2, Mos, Mpc1, Mpc2, Mpdz, Mppe1, Mreg, Mrgprb1, Mrgprb2, Mrgpre, Mrgprx2, Mrln, Ms4a2, Msn, Mtch1, Mtch2,
Mtm1, Mtmr2, Mtmr4, Mtx1, Mtx2, Mtx3, Mup1, Mup11, Mup2, Mup3, Mup4, Mup5, Mvb12a, Myh10, Myh9, Mylk, Mylk2, Myo10, Myo19, Myo1c, Myo1d, Myo1f, Myo5a, Myo5b, Myo5c,
Myo6, Myo7a, Myrip, Myt1, Nadk, Napa, Napb, Napg, Nat8l, Nbr1, Ncbp1, Ncbp2, Ncbp3, Ncdn, Nckap1l, Ncoa4, Ncoa6, Ncs1, Ndc1, Ndc80, Nde1, Ndel1, Ndfip1, Ndfip2, Ndp,
Ndrg4, Ndufa13, Ndufaf2, Necap1, Nedd4, Nedd4l, Nefh, Nefl, Nefm, Nemf, Neto1, Neurod1, Nf1, Nf2, Nfatc3, Nfkbia, Ngf, Ngfr, Nherf1, Nkg7, Nlgn1, Nlgn2, Nlgn3, Nlrp5, Nmd3,
Nme7, Nmu, Nmur1, Nolc1, Nop9, Nos1, Nos3, Notch1, Npc1, Npc2, Npm1, Nptx1, Npy, Npy1r, Nr1d1, Nr1h4, Nr4a1, Nr4a3, Nrbp1, Nrde2, Nrg1, Nrxn1, Nrxn2, Nrxn3, Nsf,
Nsfl1c, Nsg1, Nsg2, Nsun2, Ntn1, Ntrk2, Nudc, Numa1, Numb, Nup107, Nup133, Nup153, Nup155, Nup160, Nup188, Nup205, Nup210, Nup214, Nup35, Nup37, Nup42, Nup43, Nup50, Nup54, Nup62,
Nup62cl, Nup85, Nup88, Nup93, Nup98, Nus1, Nusap1, Nutf2, Nxf1, Nxf2, Nxf3, Nxf7, Nxt1, Nxt2, Oaz1, Oaz2, Oaz3, Oca2, Ooep, Ophn1, Osbp, Osbpl1a, Osbpl2, Otof, Oxa1l,
Oxct1, P2rx1, P2rx2, P2rx7, P2ry1, P2ry2, P2ry4, Pabpn1, Pacsin1, Pafah1b1, Pak1, Pam16, Park7, Pax6, Pcdh17, Pcdhga3, Pcid2, Pck1, Pclo, Pcm1, Pcnt, Pcsk9, Pdcd10, Pdcd6, Pdcd6ip,
Pde1c, Pde3b, Pde4c, Pde8b, Pdpk1, Pdx1, Pdzd11, Pef1, Peg12, Per2, Pex1, Pex10, Pex12, Pex13, Pex14, Pex16, Pex19, Pex2, Pex26, Pex3, Pex39, Pex5, Pex5l, Pex6, Pex7,
Pfn2, Pgap1, Phax, Phb2, Pheta1, Pheta2, Phip, Pi4k2a, Picalm, Pick1, Pik3c3, Pik3r1, Pik3r2, Pik3r4, Pikfyve, Pim3, Pink1, Pip4k2a, Pip5k1c, Piwil4, Pkd1, Pkhd1, Pkia, Pkig, Pla2g3,
Pla2g4e, Pla2g6, Plaa, Pld1, Pld2, Plek, Plekha8, Plekhf1, Plekhf2, Plekhm1, Plekhm2, Plk1, Plk3, Pln, Pls3, Pml, Pnkd, Pnoc, Pola2, Poldip3, Pom121, Pom121l2, Popdc1, Ppard, Ppfia2,
Ppfia3, Ppm1a, Ppp1cc, Ppp1r12a, Ppp1r9a, Ppp3ca, Ppp3cb, Ppp3cc, Ppp3r1, Ppt1, Pram1, Preb, Prepl, Prickle1, Prima1, Prkaca, Prkar1b, Prkca, Prkcb, Prkcd, Prkce, Prkcg, Prkcq, Prkcz, Prkd1,
Prkn, Prpf4b, Prr5l, Prrt2, Psap, Psen1, Ptafr, Pten, Ptger2, Ptger4, Ptgs2, Ptk2, Ptpmt1, Ptpn1, Ptpn11, Ptpn14, Ptpn22, Ptpn23, Ptpn5, Ptprn, Ptprn2, Pttg1ip, Pttg1ip2, Pura, Rab10,
Rab11a, Rab11b, Rab11fip2, Rab11fip3, Rab11fip4, Rab11fip5, Rab12, Rab13, Rab14, Rab17, Rab18, Rab19, Rab1a, Rab1b, Rab20, Rab21, Rab22a, Rab23, Rab24, Rab27a, Rab27b, Rab28, Rab29, Rab2a, Rab31,
Rab32, Rab34, Rab35, Rab38, Rab3a, Rab3b, Rab3gap1, Rab43, Rab44, Rab4b, Rab5a, Rab5b, Rab5c, Rab6a, Rab6b, Rab7, Rab7b, Rab8a, Rab8b, Rab9, Rab9b, Rabep1, Rabgef1, Rabggta, Rabl2,
Rabl3, Rac1, Rac2, Rae1, Raf1, Rala, Ramp1, Ramp2, Ramp3, Ran, Ranbp1, Ranbp17, Ranbp2, Ranbp3, Ranbp3l, Ranbp6, Rangap1, Rangrf, Rap1a, Rap1b, Rapgef3, Rapgef4, Rasgrp1, Rasl2-9, Rbm10,
Rbm15b, Rbm22, Rbm33, Rbm4, Rbm8a, Rbsn, Rcsd1, Rdx, Reep1, Reep2, Reep6, Relch, Reln, Reps1, Reps2, Retreg1, Retreg2, Retreg3, Rffl, Rftn1, Rfx6, Rgp1, Rgs14, Rhob, Rhobtb3,
Rhot1, Rhot2, Ric1, Rilp, Rilpl1, Rilpl2, Rimbp2, Rims1, Rims2, Rims3, Rims4, Rint1, Riok2, Ripor1, Rita1, Rnf115, Rnf126, Rnf139, Rnf216, Rnf220, Rnf34, Rock1, Romo1, Rpain, Rpgr,
Rph3a, Rph3al, Rps15, Rsrc1, Rtn2, Rufy1, Rufy3, Rufy4, Samm50, Sapcd2, Sar1a, Sar1b, Sarnp, Scamp3, Scamp5, Scap, Scarb2, Scfd1, Scfd2, Scg5, Scn11a, Scp2, Scrib, Scrn1, Scyl2,
Sdad1, Sdc1, Sdc4, Sdcbp, Sec13, Sec16a, Sec16b, Sec22a, Sec22b, Sec22c, Sec23a, Sec23b, Sec24a, Sec24b, Sec24c, Sec24d, Sec31a, Sec31b, Sec61a1, Sec61a2, Sec61b, Sec61g, Sec62, Sec63, Seh1l,
Selenos, Selenot, Sem1, Septin8, Septin9, Serac1, Setd2, Sfn, Sfpq, Sfxn1, Sfxn2, Sfxn3, Sfxn4, Sfxn5, Sgip1, Sgpp1, Sgsm2, Sgsm3, Sh3gl1, Sh3gl2, Sh3glb1, Sh3glb2, Sh3tc2, Shh, Shisa5,
Shroom2, Sidt2, Sirt1, Sirt2, Sirt6, Sirt7, Six2, Six3, Ska1, Ska2, Ska3, Slc10a4, Slc11a2, Slc17a5, Slc17a6, Slc17a7, Slc17a8, Slc17a9, Slc18a1, Slc18a2, Slc18a3, Slc18b1, Slc1a2, Slc22a1, Slc22a2,
Slc22a3, Slc25a10, Slc25a12, Slc25a15, Slc25a2, Slc25a20, Slc25a24, Slc25a29, Slc25a38, Slc25a39, Slc25a40, Slc25a46, Slc29a4, Slc2a2, Slc2a4, Slc30a1, Slc30a2, Slc30a3, Slc30a4, Slc30a6, Slc32a1, Slc38a2, Slc39a14, Slc39a8, Slc45a1,
Slc4a8, Slc66a2, Slc6a1, Slc6a2, Slc6a3, Slc6a4, Slc6a5, Slc6a9, Slc9a6, Slc9b2, Slco2b1, Slit1, Slu7, Smo, Smpd3, Smurf1, Snap23, Snap25, Snap29, Snap47, Snap91, Snapin, Snca, Sncaip, Sncb,
Sncg, Snf8, Snord60, Snupn, Snx1, Snx10, Snx11, Snx12, Snx13, Snx16, Snx17, Snx18, Snx2, Snx27, Snx3, Snx30, Snx31, Snx32, Snx33, Snx4, Snx5, Snx6, Snx7, Snx8, Snx9,
Sod1, Sorcs2, Sorl1, Sort1, Sp100, Spag17, Spag5, Spag9, Spast, Spdl1, Spg11, Spg7, Sphk1, Sphk2, Spi1, Spire1, Spire2, Sprn, Spry1, Spry2, Sptbn2, Sptbn5, Sqstm1, Src, Sri,
Srp14, Srp54a, Srp54c, Srpra, Srsf10, Srsf3, Ssb, Ssna1, Ssx2ip, Stam, Star, Stard4, Stat3, Stau1, Stau2, Stbd1, Steap2, Steap3, Steap4, Steep1, Stk11, Stk25, Stk3, Stk4, Ston1,
Ston2, Strada, Stradb, Strit1, Stx11, Stx12, Stx16, Stx17, Stx18, Stx19, Stx1a, Stx1b, Stx2, Stx3, Stx4a, Stx5a, Stx6, Stx7, Stx8, Stxbp1, Stxbp2, Stxbp3, Stxbp4, Stxbp5, Stxbp5l,
Sumo1, Sun1, Sun2, Surf4, Susd4, Sv2a, Sv2b, Sv2c, Sybu, Syk, Syn1, Syn2, Syn3, Syndig1, Syne1, Syne2, Syne3, Syngr3, Synj1, Synj2, Syp, Sys1, Syt1, Syt10, Syt11,
Syt12, Syt13, Syt17, Syt2, Syt4, Syt5, Syt6, Syt7, Syt8, Syt9, Sytl1, Sytl2, Sytl3, Sytl4, Sytl5, Tac1, Tacc1, Tacc2, Tacc3, Tacr2, Tamalin, Tanc2, Tap1, Tap2, Tardbp,
Tbc1d1, Tbc1d10a, Tbc1d10b, Tbc1d10c, Tbc1d13, Tbc1d14, Tbc1d17, Tbc1d20, Tbc1d23, Tbc1d24, Tbc1d5, Tbk1, Tcf7l2, Tcirg1, Tek, Tenm1, Terf2, Tert, Tesk1, Tex261, Tfg, Tfr2, Tfrc, Tg, Tgfb1,
Tgfbrap1, Tgs1, Th, Thoc1, Thoc2, Thoc2l, Thoc3, Thoc5, Thoc6, Thoc7, Tiam1, Timm10, Timm13, Timm17a, Timm17b, Timm21, Timm22, Timm23, Timm29, Timm44, Timm50, Timm8a1, Timm9, Tle6, Tlk1,
Tmcc1, Tmco6, Tmed1, Tmed10, Tmed11, Tmed2, Tmed3, Tmed4, Tmed5, Tmed6, Tmed7, Tmed9, Tmem106b, Tmem108, Tmem126a, Tmem14c, Tmem201, Tmem230, Tmem30a, Tmem30b, Tmem41b, Tmem50a, Tmem50b, Tmem53, Tmem87a,
Tmem87b, Tmem94, Tmem97, Tmf1, Tmub1, Tnfrsf1a, Tnnc1, Tnnt2, Tnpo1, Tnpo2, Tnpo3, Tom1, Tomm20, Tomm20l, Tomm22, Tomm34, Tomm40, Tomm40l, Tomm7, Tomm70a, Tor1a, Tpcn2, Tph1, Tpr, Tprg1l,
Traf3ip1, Traf3ip2, Trak1, Trak2, Tram1, Tram1l1, Tram2, Trappc1, Trappc10, Trappc11, Trappc12, Trappc13, Trappc2, Trappc2l, Trappc3, Trappc3l, Trappc4, Trappc5, Trappc6a, Trappc6b, Trappc8, Trappc9, Trarg1, Trim23, Trim27,
Trim28, Trim37, Trim46, Trim58, Trim9, Trip11, Trmt10b, Trp53, Trpa1, Trpm4, Trpm5, Tsc2, Tsg101, Tspan7, Tspo2, Tspoap1, Ttc21a, Ttc21b, Tub, Tuba1a, Tulp3, Tunar, Txn1, Txnip, Uaca,
Ubb, Ube2i, Ube2o, Ubr4, Ubr5, Ubxn2b, Ubxn6, Uchl1, Ucp1, Ucp2, Ucp3, Ufm1, Uhmk1, Umod, Unc13a, Unc13b, Unc13c, Unc13d, Unc93b1, Use1, Uso1, Usp46, Usp7, Usp9x, Vac14,
Vamp1, Vamp2, Vamp3, Vamp4, Vamp8, Vapa, Vapb, Vcp, Vdac1, Vdac2, Vdac3, Vipas39, Vps11, Vps13b, Vps16, Vps18, Vps25, Vps26a, Vps26b, Vps26c, Vps28, Vps29, Vps33a, Vps33b, Vps35,
Vps35l, Vps36, Vps37a, Vps37b, Vps37c, Vps37d, Vps39, Vps41, Vps45, Vps4a, Vps4b, Vps50, Vps51, Vps52, Vps53, Vps54, Vps8, Vsnl1, Vta1, Vti1a, Vti1b, Was, Wasf1, Washc1, Washc2,
Washc3, Washc4, Washc5, Wasl, Wdpcp, Wdr11, Wdr19, Wdr35, Wdr72, Wdr81, Wdr91, Whamm, Wipf1, Wipf3, Wipi1, Wls, Wnk1, Wnt7a, Xbp1, Xpo1, Xpo4, Xpo5, Xpo6, Xpo7, Xpot,
Yif1a, Yif1b, Yipf4, Yipf5, Yipf6, Yipf7, Ykt6, Ythdc1, Ywhab, Ywhae, Ywhah, Ywhaz, Zbed3, Zbed6, Zc3h11a, Zc3h12a, Zdhhc12, Zdhhc19, Zdhhc2, Zfand1, Zfand2b, Zfp384, Zfyve16, Zfyve9, Zic1,
Zmpste24, Zpr1, Zw10, Zwint

Set: GOBP_ESTABLISHMENT_OF_LOCALIZATION_IN_CELL
establishment of localization in cell
Exact source: GO:0051649
